Organism: Arabidopsis thaliana
Source: Gene Ontology annotations
Aspect: biological process
Evidence codes: IEA electronic annotation

Genes annotated directly (1):
- AT4G27340 (Met-10+ like family protein): involved in, IEA

GO term: mitochondrial tRNA methylation
The posttranscriptional addition of methyl groups to specific residues in a mitochondrial tRNA molecule.
Identifier: GO:0070901
Parent terms: is a tRNA methylation; is a mitochondrial tRNA modification
